Organism: Arabidopsis thaliana
Source: Gene Ontology annotations
Aspect: cellular component
Evidence codes: IBA biological aspect of ancestor; IEA electronic annotation

Genes annotated directly (4):
- AT1G11860: part of, IEA
- AT1G32470 (Single hybrid motif superfamily protein): part of, IEA; IBA
- AT2G35120 (Single hybrid motif superfamily protein): part of, IEA; IBA
- GDCH: part of, IEA; IBA

GO term: glycine cleavage complex
A protein complex that catalyzes the reversible oxidation of glycine. In E. coli, it has four components: dihydrolipoamide dehydrogenase, glycine dehydrogenase (decarboxylating), lipoyl-GcvH-protein and aminomethyltransferase, also known as L, P, H, and T.
Identifier: GO:0005960
Synonyms: glycine cleavage system; glycine decarboxylase complex; glycine dehydrogenase (decarboxylating) complex; glycine synthase complex
Parent terms: is a oxidoreductase complex; is a transferase complex
